Propionate iModulon
Escherichia coli K-12 MG1655, iModulonDB, dataset modulome

Regulator: PrpR+RpoN+Cra+Crp
Function: Propionate catabolism; 2-methylcitric acid cycle
Category: Carbon Metabolism
Overlap with the known regulon: precision 100%, recall 100%
Method: independent component analysis of an RNA expression compendium
Expression variance explained: 0.23%

Member genes:
- prpB (b0331): 2-methylisocitrate lyase [Carbohydrate transport and metabolism]
- prpC (b0333): 2-methylcitrate synthase [Energy production and conversion]
- prpD (b0334): 2-methylcitrate dehydratase [Function unknown]
- prpE (b0335): propionyl-CoA synthetase [Lipid transport and metabolism]
